Transcription factor: ZNF865 (zinc finger protein 865)
Species: Homo sapiens
Database: ChEA3, GTEx co-expression library
Content: the 300 genes whose expression follows the factor's most closely across GTEx samples

Co-expressed genes (300):
ZNF784 TRIM52-AS1 DNASE1L1 SNRNP35 PANK4 LSM10 CTDNEP1 ZNF672 ASB2 TIMM17B RAF1 UBOX5 FAM89B TADA2B RAD23A TMEM11 ENDOG RNF123 EPS15L1 FHL3 OBSCN CHMP6 TWF2 THAP11 RAPSN
PROB1 C19orf47 ZNF579 MACROD1 SRRD PLEKHF1 ASB8 JSRP1 FEM1A MAP2K7 ENO3 NRF1 CHRNA10 PTGES3L RPP25L GYG1 SGCA TRIM54 KCNJ11 CKM CAV3 PYGM TRDN SH2B2 SYPL2
UBAC1 TFEB ADSL LRRC47 GMPR APBA3 RP9 HEXIM2 ASB12 ALPK3 SLC29A2 TRIM72 CACNG1 MYOZ1 PTCD1 PRKCQ PMF1 POLR3GL POLR2J CACNG6 LBX1 RPL3L SLC2A4 BRF2 TMLHE
ANKRD23 MTLN MAPK12 LINC02035 JPH1 PHKG1 DUSP13B STAC3 SMTNL2 ARAF MAF1 GPATCH3 MYO18B ADSS1 CMYA5 PACSIN3 RASA4B ZNF787 VPS72 TMEM143 TNNI2 DUSP28 ASB16 MRPS18A TIMM44
PLPP7 CAND2 ANKRD39 MYPN KCNA7 SPTB RYR1 NFYC ZMAT5 METTL22 TRPT1 ZNF592 TIMM29 ASB10 C22orf39 TMOD4 POPDC3 RTN2 UBE2D1 TMEM38A SH3BGR MAFA PGM1 TNNT1 RPUSD4
BORCS6 EYA4 KLHL40 EMC6 MEMO1 UTP11 EHBP1L1 DCAF6 KLHL41 PRKAG3 OSBPL11 PITX3 KPNA1 SRPK3 PDLIM3 PRCC GYS1 COQ8A LENG1 RASA4 HIGD2A PFKM UBE2D4 SPAG7 TNNC2
USP13 FLII MYL11 NT5C1A HJV DUSP29 KLHL30 TAF12-DT SMIM26 GPKOW TNNT3 CUTC MRLN KEAP1 LINGO4 PRKACA RPP14 CASQ1 MYL1 TOB1-AS1 ALDOA USP39 NSUN5 IP6K3 AIMP2
MEF2D CHRNB1 LINC01372 SCNM1 MTMR14 KBTBD4 NIPSNAP2 SYNC FITM1 DDX59 PERM1 ANO5 TTN ZNF236-DT LRRC2 IDI2 FASTKD5 MIF4GD DNTTIP1 MYO18A TMEM233 HIF1AN PLCD4 ART1 TRAPPC9
MYBPC2 RNF31 SSH2 ZNF174 MIEF2 TAF6L MYOT MYOM3 ALKBH1 NRAP PCBD2 PSMC1 ZNF106 CHCHD3 PSMD7 EGLN1 KPNA4 VPS4A MTFMT RBM24 TXLNB ACTN2 NDUFB10 C2orf68 CACNA1S
PCNT MYOD1 HCCS KLHL21 TNNC1 ATP2A1 SRL RGS9BP NDUFB11 LMOD3 TPM3 TOLLIP-DT ACTA1 HDAC4 PGPEP1L KBTBD12 ZNF511 ADRM1 SDR39U1 TNNI1 CAP2 TMEM201 CCDC22 SMYD1 COX6A2
LINC01996 ZNF747 SLN C10orf71 SHLD1 NUBP1 USP19 ITIH6 EEPD1 CYREN GNPAT PCIF1 SLC25A12 MRPL38 MYOM1 ECSIT IL6R TMEM186 UBL4A PHTF2 UBR3 FXR2 BIN1 EPM2A ZNF438
NFIC ANKRD9 CAVIN4 MYLK2 CCDC28B MB ATP5F1D PARVB PHKA1 MIR1-1HG E2F6 CYB5R1 SNAI3 UCP3 PPP2R3B BICRA ZC3HC1 PRKAA2 RAPGEF1 TACC2 STYXL2 UNC45B MRPL58 CACNB1 SIX4
